# catalytic activity, acting on RNA

Organism: Schizosaccharomyces pombe
Source: Gene Ontology annotations
Aspect: molecular function
Evidence codes: IEA electronic annotation

Catalytic activity that acts to modify RNA.

Genes annotated directly (1):
- dbp3 (RNA-dependent ATPase DBP3): enables, IEA

Further genes annotated to more specific terms (279):
nrs1, rpa43, kae1, mpp6, ago1, ctu1, trm402, bud23, dbp6, mrpl15, pus4, msw1, pus3, pus7, rrp3, dus4, pan2, rpc37, slm3, gta1, rrp43, SPOM_SPCC576.06C, pac1, ste13, qtr2,
tri1, rex2, nop2, dus2, mtl1, fal1, rpc19, spp1, SPOM_SPBC1778.03C, rqt2, rpp21, sce3, krs1, pnu1, prs1, SPOM_SPAC694.02, hca4, tif1, rar1, ism1, pol4, cdc23, dbp8, pop7, pop100,
elp3, ala1, sen34, pus9, slm5, pcm1, SPOM_SPAC24C9.09, trl1, prp11, dbp9, rrp6, SPOM_SPBC609.01, mss116, mtr4, trm141, sts5, rpb6, bmt5, mrs1, gta3, rpc11, mrh5, rex1, irs1, mrm202,
rpb2, trm61, drs1, dbr1, pop4, pth4, yrs1, mra1, trm12, ceg1, upf1, trm1, rrp46, frs1, spb4, ips1, cid13, cca1, rpb5, rpa34, rpp40, bmt2, abh1, dus3, rpb3,
hrs1, srs1, rnh202, rpo41, caf1, cid1, prp28, uap56, rdp1, dus1, dhx29, ysh1, rpb4, rrp42, dbp7, utp24, prp22, pmt1, mrm1, trm9, fmt1, rpb11, sum3, ski2, dcr1,
ker1, trm401, pth2, nat10, pop8, eri1, brr2, bmc1, sen1, pth3, trz2, prp16, sen54, trm13, pop23, tgs1, msf1, ccr4, hen1, rpa2, gta2, rpc2, rpc17, rok1, dhx37,
dar2, exo2, ucp12, qrs1, pct1, pop5, rpc40, cid16, rrp45, rpr2, spp2, ire1, mrpl3, fib1, dbp2, mcm6, spb1, vrs1, utp23, trz1, ate1, nuc1, rpc10, SPOM_SPAC4G8.09, rex4,
gih35, SPOM_SPBC8D2.16C, pth1, rpm1, dia4, msm1, mse1, grs1, gus1, rex3, cdc28, rpm2, mpn1, wrs1, rpc25, SPOM_SPBC9B6.11C, rpc31, rcl1, din1, rpb9, dtd1, pfh1, tad1, tpt1, rnh201,
mcm4, las1, prh1, rcm1, ctu2, rpa12, SPOM_SPAC29E6.06C, lrs1, has1, rpc82, msk1, rpc53, pus1, rmp1, dis32, cca2, rpb1, mtl16, tif11, trm5, tad2, trm6, cbf5, prp43, trs1,
SPOM_SPAC1F12.06C, lcl3, vrs2, hrr1, thg1, rnh203, trm44, tyw1, dbp10, dbl8, rpb8, ime4, swt1, trm10, rpp1, rnh1, nob1, mak5, cid11, mtf1, snd1, dbp5, sen2, trm7, rpl701,
rpc1, rit1, mrm2, rrp8, trm8, mcm7, SPOM_SPBC4.02C, deg1, trm11, tit1, ppm2, rpb10, dis3, tsr3, rpc34, frs2, ddx27, pgp1, trm2, cdh1, SPOM_SPBC24C6.03, tyw3, til1, tcd1, dhp1,
trm140, qtr1, tfx1, pus2

Identifier: GO:0140098
Parent terms: is a catalytic activity, acting on a nucleic acid
Child terms with annotated genes: first spliceosomal transesterification activity (1); RNA helicase activity (44); RNA nuclease activity (66); RNA methyltransferase activity (42); RNA guanylyltransferase activity (2); RNA ligase activity (1); RNA strand annealing activity (2); DNA/RNA helicase activity (5); mRNA 5'-diphosphatase activity (1); oxidative RNA demethylase activity (1); RNA uridylyltransferase activity (4); RNA polymerase activity (35); snRNA pseudouridine synthase activity (3); RNA NAD+-cap (NAD+-forming) hydrolase activity (1); RNA NAD-cap (NMN-forming) hydrolase activity (1); rRNA pseudouridine synthase activity (2); catalytic activity, acting on a tRNA (112); catalytic activity, acting on a rRNA (20); mRNA 5'-triphosphate monophosphatase activity (1)
